Cytotoxic T cell, Stomach
Homo sapiens, CellMarker 2.0

Cell Ontology: CL:0000910
Papers: Tumor Immune Microenvironment and Chemosensitivity Signature for Predicting Response to Chemotherapy in Gastric Cancer. Cancer immunology research 2019 (PMID 31615816)
Tissue: Stomach
Condition: normal

Marker genes (1):
- CD8A (CD8 subunit alpha): reported as CD8; experiment (PMID 31615816)
